Organism: Sus scrofa
Source: TISSUES (Jensen lab), experiments channel; confidence from 1 to 5 (part 3 of 5)
Aspect: BrendaTissueOBO

Genes annotated directly: confidence 0, Array, continued:
SYNC, SYNDIG1L, SYNGR3, SYNJ2, SYT1, SYT11, SYT13, SYTL5, TBATA, TBC1D30, TBX15, TBX19, TCEAL4, TCF15, TCHHL1, TDRD1, TFCP2L1, TICRR, TLCD3B, TLR5, TMEM116, TMEM181, TMEM182, TMEM184A, TMEM198,
TMEM213, TMEM239, TMEM25, TMEM45B, TNFRSF19, TNNI1, TOMM20L, TRDN, TRHDE, TRIM15, TRIM7, TRMT9B, TRPC4, TRPM6, TSPO2, TTC24, TTC39A, TTC39B, TTC9B, TUB, UCP3, UGGT2, UNC13C, UNC80, UPB1,
UPK2, UPTI, USP2, USP35, UTF1, UTS2, VDR, VENTX, VIL1, VIPR2, VPS37D, VSIG4, VSTM1, VSTM2A, VWA2, VWA5B2, WAP, WDR31, WDR38, WDR87, WFDC5, WNK2, WNK3, WNT10B, WNT4,
WNT9B, WWC1, XKR4, XRRA1, ZAN, ZBTB26, ZBTB8A, ZC3H12B, ZDHHC15, ZDHHC23, ZIC3, ZNF184, ZNF268, ZNF365, ZNF541, ZNF648, ZNF697, ZSWIM5

Genes annotated directly: confidence 2, Aarhus; FAANG | confidence 0, Array (170):
ICAM3, ATXN2L, SSRP1, BUD31, MDK, BUD23, SF3B6, DGKZ, NUDC, SIT1, DDRGK1, PSMA5, HYPK, ACOT13, SELENBP1, UBE2B, NDUFA10, NDUFB1, RSRC1, EIF3M, LOC100524873, GON7, IMP3, NPLOC4, BOLA3,
LLPH, PTPA, PCMT1, GLMP, SNRPC, TIPE2, PPP1R9B, NUB1, BACC1, LFNG, ARHGAP27, FKBP3, ECHS1, ULK2, CLEC3B, C6orf62, AP2S1, HK1, TUFM, ZNF428, TXNDC17, MED4, GLRX3, ADI1, CAPG,
USF2, TAF1D, UBE2V1, SEC13, CST7, ACAT1, ETHE1, MRPL24, TESC, JUNB, NME2, SAE1, MRPL28, TSPO, MRPL20, IL18, RBM42, STUB1, MRPL14, ALDH2, DYNC1I2, RWDD1, ILF3, SPNS1, PSMG4,
ARRDC3, BAX, SARNP, S100A10, SCAND1, IL16, HMOX2, LY96, PTGES3, RPIA, RNASEK, TNS2, APOE, HMGB2, PALMD, NDUFA8, DLD, SPCS1, PSMC6, SH3BP5, C6H19orf33, COMMD3, POLDIP2, BOLA1, PFDN6,
PEF1, EMILIN1, CYB5R3, NDUFB5, RABAC1, SELENOM, MARCO, NPM3, RPL26L1, TIMM8B, SLC49A3, RTRAF, SDHD, RAMP1, ARAP1, PCNP, GPD1L, CDK2AP1, NDUFS6, VTI1B, NDUFA3, YKT6, SNRPE, CSNK1G2, OAZ2,
A0A287B4H3_PIG, LIMS2, UBE2L6, COPS9, BBLN, HBM, NUDCD3, TPT1, POLE3, MRPS25, ATP5ME, SOD2, BAG1, TBX21, PLCL2, SBSPON, HMGN3, SSU72, TBCB, NXT1, AKT2, FECH, COL4A1, BLOC1S6, SLC25A20,
NDUFAF3, EIF1B, HIGD1A, RBP1, SH3BGRL2, ZNF277, BCAP29, PLEKHO2, ATP6V1F, TPM4, NDUFS5, BLVRA, SEC61G, NEDD8, SMARCE1, A0A287ATV8_PIG, RASSF5, ACADM, COL4A2, GNLY

Genes annotated directly: confidence 1, FAANG (147):
- ACD (ACD shelterin complex subunit and telomerase recruitment factor)
- ADORA2B (adenosine A2b receptor)
- ADRB2 (adrenoceptor beta 2)
- AJUBA (ajuba LIM protein)
- APOA2 (apolipoprotein A2)
- APOBR (apolipoprotein B receptor)
- APOC2 (apolipoprotein C2)
- BCS1L (BCS1 homolog, ubiquinol-cytochrome c reductase complex chaperone)
- BORCS8 (BLOC-1 related complex subunit 8)
- BRAP (BRCA1 associated protein)
- BRF1 (BRF1 RNA polymerase III transcription initiation factor subunit)
- C12orf54
- C14orf93
- C16orf70
- C1orf54
- CACTIN (cactin, spliceosome C complex subunit)
- CALML4 (calmodulin like 4)
- CCR6 (C-C motif chemokine receptor 6)
- CDA (cytidine deaminase)
- CDC16 (cell division cycle 16)
- CELA1 (chymotrypsin like elastase 1)
- CETN1 (centrin 1)
- CHRNA3 (cholinergic receptor nicotinic alpha 3 subunit)
- CKM (creatine kinase, M-type)
- COA7 (cytochrome c oxidase assembly factor 7)
- CPNE2 (copine 2)
- CRISP2 (cysteine rich secretory protein 2)
- CRTAP (cartilage associated protein)
- CXCL2 (chemokine (C-X-C motif) ligand 2)
- CYB5R5 (cytochrome b5 reductase 5 (putative))
- DBN1 (drebrin 1)
- DCAF5 (DDB1 and CUL4 associated factor 5)
- DCTN6 (dynactin subunit 6)
- DENND1C (DENN domain containing 1C)
- DHX9 (DExH-box helicase 9)
- DMAC2 (distal membrane arm assembly component 2)
- DNAJC5G (DnaJ heat shock protein family (Hsp40) member C5 gamma)
- DUSP6 (dual specificity phosphatase 6)
- EPCAM (epithelial cell adhesion molecule)
- ERCC5 (ERCC excision repair 5, endonuclease)
- ETV5 (ETS variant transcription factor 5)
- EXOC3L2 (exocyst complex component 3 like 2)
- F1SMH2_PIG
- FAM110D (family with sequence similarity 110 member D)
- FAM229B (family with sequence similarity 229 member B)
- FBXW7 (F-box and WD repeat domain containing 7)
- FEM1A (fem-1 homolog A)
- FMNL3 (formin like 3)
- FNDC5 (fibronectin type III domain containing 5)
- GEMIN7 (gem nuclear organelle associated protein 7)
- GFOD2 (Gfo/Idh/MocA-like oxidoreductase domain containing 2)
- GHDC (GH3 domain containing)
- GJA4 (gap junction protein alpha 4)
- GPR4 (G protein-coupled receptor 4)
- GRAMD2B (GRAM domain containing 2B)
- H1-0 (H1.0 linker histone)
- HAUS4 (HAUS augmin like complex subunit 4)
- HMGB4 (high mobility group box 4)
- HOXB7 (homeobox B7)
- HSPB9 (heat shock protein family B (small) member 9)
- KLF11 (KLF transcription factor 11)
- KNOP1 (lysine rich nucleolar protein 1)
- KPNA2 (karyopherin subunit alpha 2)
- LDLR (low density lipoprotein receptor)
- LMAN2L (lectin, mannose binding 2 like)
- LOC100516527
- LOC100518109 (glycine N-acyltransferase)
- LOC100519930
- LOC100525027
- LOC100622710 (leukocyte immunoglobulin-like receptor subfamily B member 3)
- LOC100624467 (uncharacterized LOC100624467)
- LOC100626015 (BOS complex subunit NOMO1)
- LOC100736623 (signal-regulatory protein beta-1)
- LOC100736929 (uncharacterized LOC100736929)
- LOC106504547 (serpin A3-8)
- LRRC3B (leucine rich repeat containing 3B)
- MARCHF9 (membrane associated ring-CH-type finger 9)
- MEIOB (meiosis specific with OB-fold)
- METTL17 (methyltransferase like 17)
- MFHAS1 (multifunctional ROCO family signaling regulator 1)
- MTMR12 (myotubularin related protein 12)
- MYOZ2 (myozenin 2)
- NDUFA6 (NADH:ubiquinone oxidoreductase subunit A6)
- NECAP1 (NECAP endocytosis associated 1)
- NRP2 (neuropilin 2)
- NUDT16 (nudix hydrolase 16)
- OSER1 (oxidative stress responsive serine rich 1)
- PAOX (polyamine oxidase)
- PGGHG (protein-glucosylgalactosylhydroxylysine glucosidase)
- PHLDB2 (pleckstrin homology like domain family B member 2)
- PIAS2 (protein inhibitor of activated STAT 2)
- POLR1G (RNA polymerase I subunit G)
- POR (cytochrome p450 oxidoreductase)
- PPP1R11 (protein phosphatase 1 regulatory inhibitor subunit 11)
- PROS1 (protein S)
- RABL3 (RAB, member of RAS oncogene family like 3)
- RDH10 (retinol dehydrogenase 10)
- REC114 (REC114 meiotic recombination protein)
- RELB (RELB proto-oncogene, NF-kB subunit)
- RFT1 (RFT1 homolog)
- RNH1 (ribonuclease/angiogenin inhibitor 1)
- RRAGD (Ras related GTP binding D)
- RRP7A (ribosomal RNA processing 7 homolog A)
- S1PR1 (sphingosine-1-phosphate receptor 1)
- SAL1 (salivary lipocalin)
- SAMM50 (SAMM50 sorting and assembly machinery component)
- SAP30 (Sin3A associated protein 30)
- SENP8 (SUMO peptidase family member, NEDD8 specific)
- SIRPA (signal regulatory protein alpha)
- SLC12A4 (solute carrier family 12 member 4)
- SLC71A2 (solute carrier family 71 member 2)
- SMAD1 (SMAD family member 1)
- SMCR8 (SMCR8-C9orf72 complex subunit)
- SMDT1 (single-pass membrane protein with aspartate rich tail 1)
- SNIP1 (Smad nuclear interacting protein 1)
- SNRPN (small nuclear ribonucleoprotein polypeptide N)
- SPA17 (sperm autoantigenic protein 17)
- SPATA7 (spermatogenesis associated 7)
- SPINK2 (serine peptidase inhibitor Kazal type 2)
- SREBF1 (sterol regulatory element binding transcription factor 1)
- STRN3 (striatin 3)
- TEAD2 (TEA domain transcription factor 2)
- TFDP2 (transcription factor Dp-2)
- TICAM1 (TIR domain containing adaptor molecule 1)
- TMEM120A (transmembrane protein 120A)
- TMEM52 (transmembrane protein 52)
- TMOD2 (tropomodulin 2)
- TNFSF13 (TNF superfamily member 13)
- TPPP2 (tubulin polymerization promoting protein family member 2)
- TRIM13 (tripartite motif containing 13)
- TRIM52 (tripartite motif containing 52)
- TSPAN31 (tetraspanin 31)
- TXNDC8 (thioredoxin domain containing 8)
- UBXN11 (UBX domain protein 11)
- UNC13B (unc-13 homolog B)
- UQCC1 (ubiquinol-cytochrome c reductase complex assembly factor 1)
- USP14 (ubiquitin specific peptidase 14)
- USP39 (ubiquitin specific peptidase 39)
- USP48 (ubiquitin specific peptidase 48)
- VARS1 (valyl-tRNA synthetase 1)
- WDR73 (WD repeat domain 73)
- WDR81 (WD repeat domain 81)
- WFDC1 (WAP four-disulfide core domain 1)
- YIPF5 (Yip1 domain family member 5)
- ZFR (zinc finger RNA binding protein)
- ZKSCAN1-2
- ZNF300 (zinc finger protein 300)

Genes annotated directly: confidence 0, Array; FAANG (165):
CA11, ZNF583, SRSF12, CHRNA9, ALG14, CNTN1, C2orf73, ALS2, DZIP3, CSF3, LOC100152428, N4BP3, ARHGEF15, SEPTIN3, ABT1, I3LA07_PIG, MPZL3, ZRANB3, CORO2A, ATP10A, GANC, SEMA4C, HFM1, HEPACAM2, RALGPS1,
AGTPBP1, NPAS3, PLCL1, RGS6, SPICE1, SLC68A1, PLEKHG5, KLHL14, PM20D1, TTC23, ZNF582, FOXM1, GASK1A, YBX2, CTNNBIP1, ARHGAP39, FDXACB1, MREG, SPAG8, HOXB6, SGSM2, SEMA4F, CC2D2A, STC1, DRD2,
CORO2B, PPP2R2C, TMEM145, XIRP2, NDUFAF6, HOXB5, REEP1, DNAJC9, P2RX1, LOXL2, F1S6S2_PIG, SLC16A6, SMYD4, CLASRP, AP3M2, GPR19, TMEM62, SDF2L1, KLHL29, SPATA2L, NDE1, NME7, ALPK2, FBLN2, PPP1R13L,
PTPN23, ENGASE, DPEP1, JAG2, BCL10, WNT7A, FIBIN, ADAT2, GEN1, CLSPN, IGF2BP2, WDR37, DBP, TRAF7, RAB3B, MESP1, SLC5A4, C1orf210, MCM10, COL13A1, CYP2D6, P2RY1, C4orf46, EEF2KMT, CALHM2,
GC, GRAMD4, MCTP2, RAB11FIP5, C12orf66, PRKD1, ENTR1, PLPP2, CCNE2, ABCB6, UPP1, VCAN, RNF151, MAP3K13, SNED1, CHRD, CYP11A1, PRKAR1B, PRXL2C, DCLK2, F13A1, FOLH1B, TOR1AIP2, ADGRD1, IGFBP2,
FLYWCH1, GPRC5C, ALKBH2, OR6N2, ZNF641, HOMER2, CD207, TAF5, NEK3, LGI1, ARHGEF16, TC2N, LOC100512873, LOC106505000, ZCCHC4, SEMA3A, GLI1, CEP89, S100A6, A0A5G2R0P8_PIG, KLK1, NOS2, SEC31B, MAFF, TTLL7,
RWDD2A, REPIN1, CIDEA, ANKRD6, SUSD1, SGTB, TUBGCP5, FNDC4, FGG, MT1A, TTC9, SLC4A3, SASS6, F1S1S3_PIG, NEGR1

Genes annotated directly: confidence 2, Aarhus; Array; 1 more (412):
A0A5G2QCF0_PIG, A0A5G2QKX6_PIG, A2M, ABHD16A, ABI1, ACTC1, ACTN1, ACTN4, ACTR1A, ACTR3, ACY1, ADGRE5, ADNP, ADORA3, ANKRD13A, ANXA11, ANXA2, ANXA5, APEX1, APLP2, ARCN1, ARF1, ARF6, ARFGAP3, ARHGEF2,
ARID1A, ARPC4, ARPC5, ARRB1, ARRB2, ATF4, ATF6B, ATP1A1, ATP2A3, ATP5F1A, ATP5F1B, ATP5IF1, ATP5MC1, ATP5PB, ATP6V0E1, ATP6V1A, B4GALT1, BANK1, BCL7C, BCLAF1, BNIP3L, BRD2, BZW1, C7, CALD1,
CALM1, CAPZB, CBX3, CCAR1, CCDC50, CCNG1, CCNI, CD164, CD2, CD22, CD302, CD3D, CD48, CD53, CD55, CD68, CD79A, CD79B, CD86, CDC42, CELF2, CHODL, CHST15, CITED2, CLEC2D,
CLINT1, CMKLR1, CNOT1, CNOT11, COPA, COPG1, COX5A, COX6A1, COX7A2L, CREG1, CRLF3, CSDE1, CSF2RB, CTNNB1, CTRC, CTSC, CYBRD1, CYFIP2, CYTH1, DAD1, DAZAP2, DDOST, DDX17, DDX6, DNAJC3,
DOCK2, DPM1, DPY30, DUSP1, DYNLRB1, ECE2, EIF2A, EIF3K, EIF3L, EIF4A1, EIF4A2, EIF4G1, EIF4G3, EIF5A, ENO1, ENPP2, ENTPD1, EPAS1, EPB41, EPB41L2, EPS15, ESD, ETS1, EVI2B, EWSR1,
EXOSC7, F11R, FCGRT, FERMT2, FKBP5, FLOT1, FNBP1, FUBP1, FUS, FXYD6, FYB1, FYN, G3BP1, GANAB, GDI2, GHSR, GLUL, GM2A, GNAI3, GNG10, GNG2, GRB2, GRK3, H1-3, H3-3A,
HCLS1, HEBP1, HIF1A, HIPK1, HNRNPA1, HNRNPA2B1, HNRNPF, HNRNPK, HNRNPL, HNRNPUL1, HPGD, HSD17B8, HSP90AA1, HSP90AB1, HSP90B1, HSPA5, HSPD1, HTRA1, ID2, IDH2, IFI30, IFNGR1, IGFBP7, ILRUN, INPP5D,
IPO5, IQGAP1, IRF2, ITGA1, ITGA4, ITGA9, ITGB2, ITM2C, K7GNK3_PIG, KARS1, KCMF1, KMO, KMT2E, KPNB1, KRTCAP2, LAPTM4A, LARP1, LCP1, LCP2, LDHB, LENG8, LGALS9, LIPA, LMAN1, LOC100517166,
LOC100522887, LOC100524999, LOC102161654, LOC102165761, LRCH4, LY6G5B, LY9, LYN, MAPK1, MAPRE1, MAPRE2, MAX, MBNL1, MCL1, MDH1, MED28, MGLL, MORF4L1, MTDH, MYADM, MYH11, MYL12A, NABP1, NARS1, NBR1,
NCKAP1L, NDUFB8, NDUFS4, NDUFV2, NELFCD, NFE2L2, NIBAN1, NKG7, NOP58, NR2F2, NRAS, NT5C2, NUCKS1, NUDT4, NXF1, OLA1, OLFML2A, OSTM1, P2RY13, P3H2, P4HA1, PABPN1, PAK2, PAPOLA, PARM1,
PBX2, PCBP1, PCBP2, PCMTD1, PDCD6IP, PDGFRA, PDIA4, PDIA6, PGAM1, PGM5, PGRMC2, PHF11, PIK3AP1, PIP4K2A, PKIG, PKM, PLD3, PLPP1, PNRC1, PPA1, PPARG, PPIB, PPIL3, PPP1CB, PPP1CC,
PPP4R3B, PRCP, PRELP, PRPF8, PRRC2A, PRRC2C, PSENEN, PSMB4, PSMB6, PSME1, PSME3, PTBP3, PTEN, PTP4A1, PTPN11, PYGL, QKI, RAB10, RAB14, RAB5A, RAB7A, RAB8B, RAD23B, RANBP1, RBM39,
RDX, RGL1, RGS1, RHOQ, RNASET2, RNF10, RNF146, RNF149, RNF4, RNPS1, RPN1, RRAGA, RRBP1, RTN3, SAP18, SCARB2, SCPEP1, SDCBP, SEC31A, SELENOF, SELL, SEPTIN7, SERBP1, SET, SF3A3,
SF3B1, SH2B3, SLA-6, SLC39A8, SLC3A2, SMAP2, SMARCA2, SMARCA5, SMC3, SNU13, SOD1, SORBS2, SPARC, SPARCL1, SPCS2, SPI1, SRI, SRPRA, SRRM2, SRSF1, SRSF11, SSB, STAT2, STAT3, STK17A,
STK17B, STRADB, STT3A, STX16-NPEPL1, STX7, SUCLG1, SUMO2, SUSD6, SYNCRIP, TAB2, TAX1BP1, TGFBR2, THEMIS2, THY1, TIMP2, TIMP3, TLN1, TLR4, TMED10, TMED2, TMEM59, TMEM9B, TNS3, TOMM22, TP53INP1,
TPD52, TPM1, TRAM1, TSPAN3, TUBB, UBD, UBE2H, UBE2J1, UBE2L3, UBE2Q1, UCP2, USF1, USP7, UST, VAPB, VCL, VCP, VPS4B, VSIR, WAC, WASHC5, WDR82, WIPF1, WNK1, WSB1,
XPO6, YIPF3, YPEL5, YWHAG, YWHAH, YWHAQ, YWHAZ, ZFP36L1, ZFP36L2, ZMAT2, ZNF207, ZYX

Genes annotated directly: confidence 0, Aarhus; FAANG | confidence 1, Array (229):
AASDH, ABCA5, ABCA7, ACTR3B, ADAMTS9, AFG2A, AGPAT4, ALG6, ALG8, ALMS1, ANKRD16, ANKRD28, ANKRD52, ANLN, AP4E1, ARHGAP32, ATP6V1G2, ATXN1L, AUTS2, B3GALNT2, BBC3, BICD2, BICDL1, BLTP3A, BOC,
BRCA1, C1orf112, CABLES1, CACNA1D, CACNA2D1, CARF, CATSPER2, CCNB2, CCRL2, CD109, CENPE, CEP192, CEP43, CEP85L, CKAP2L, CLDN3, CLEC7A, CLPB, CNNM2, CNTN4, COBLL1, COL19A1, CPEB3, CSDC2, CSNK1G1,
CYGB, DAAM1, DCAF17, DCHS1, DCP1B, DDX28, DDX60, DEPDC5, DHX35, DIP2C, DOCK7, EBF1, EDNRB, ENPP1, ENTPD5, ENTPD7, EPB41L1, EPG5, EPHA4, EPHA5, F1RHI4_PIG, FAM13C, FBXO5, FHOD3, FRRS1,
GPATCH2, GRAMD1B, HDAC4, HELB, HELLS, HIC2, I3L7K4_PIG, I3LKY7_PIG, IFT172, IFT88, IGF1, IGSF3, IL31RA, IRS1, ITGA2, KATNAL1, KHDRBS3, KIF11, KIF15, LAMA2-2, LCOR, LDAH, LEMD3, LIPE, LMBR1,
LOC100511937, LOC100514282, LOC100624152, LOC102166678, LPIN3, LRIG1, LRIG2, LTA, LUZP1, MAGI3, MAML3, MAP1B, MAP3K9, MAPK8, MDN1, MED23, METTL25, MFSD8, MGAT5, MICAL3, MPPE1, MTHFSD, MYBL1, MYEF2, MYO1D,
NAV1, NBEAL1, NCAPD3, NEBL, NEDD4L, NEDD9, NFIB, NFXL1, NME4, NOL12, NOVA1, OBSL1, OGFOD2, OR51E1, OSBPL3, PAPPA, PCCA, PCDH7, PDE1A, PDE5A, PELI2, PGAP1, PHF19, PIGN, PLCB1,
PLD1, PLEKHM3, PLPP5, PLSCR4, POLR3A, POSTN, PPWD1, PRKCE, PRRT1, PTAR1, PTGIS, PUS10, PYGO1, RAB30, REXO5, RGMA, RMI2, RUNX1T1, RYR2, SCAPER, SCLT1, SDCCAG8, SEMA6D, SERAC1, SLC10A7,
SLC35E3, SLC41A3, SLC9A8, SORT1, SPAG5, SPATS2, ST7, STIL, SUPV3L1, TBPL1, TCTN1, TET3, TFB1M, THRB, THSD7A, TLCD3A, TMCC3, TMEM68, TMTC1, TMTC3, TNFRSF18, TP53INP2, TRIM23, TRPC1, TTI1,
TTPAL, TUBB1, TUBGCP4, TUSC3, TYSND1, UBA6, USF3, USP37, USP45, VIPR1, VPS13A, WDCP, WDR25, WDR4, WDR86, WRN, WSCD1, XPNPEP3, ZBTB16, ZBTB39, ZBTB6, ZDHHC17, ZFHX3, ZFP14, ZKSCAN8,
ZNF142, ZNF516, ZNF565, ZNF827

Genes annotated directly: confidence 1, Aarhus; FAANG (976):
A0A286ZNZ8_PIG, A0A287BAP6_PIG, A0A287BKK9_PIG, A0A287BS73_PIG, A0A480K168_PIG, A0A480RQR3_PIG, A0A5G2R3Y0_PIG, A0A5G2R996_PIG, A4GALT, AARD, ABCD3, ABHD17B, ABRAXAS1, ACAA1, ACAD9, ACAP2, ACP4, ACSF3, ADAM17, ADCK2, ADGRE3, ADGRV1, ADM, ADRA2C, ADRB3,
AFF1, AGFG2, AGGF1, AGRN, AHSA2, AK3, AK6, AKAP8, AKAP8L, AKIP1, ALDH1B1, ALG9, AMBN, AMIGO3, AMMECR1L, AMPH, ANGPT1, ANGPTL4, ANKHD1, ANKRA2, ANKRD29, ANKRD37, ANKRD54, AP3B1, AP3D1,
APBA1, APBA3, APBB3, APC, AQR, ARAP3, ARB2A, ARFGAP2, ARHGAP10, ARHGAP26, ARHGAP9, ARHGEF10L, ARID3A, ARL3, ARL4A, ARL4D, ARL6IP4, ARRDC2, ASL, ASRGL1, ASS1, ATAD3A, ATF1, ATG10, ATG16L2,
ATP13A1, ATXN10, AXIN1, B3GAT3, B3GNT3, B4GALT7, BAD, BAHD1, BAK1, BATF2, BCAM, BCAR1, BCAR3, BLOC1S4, BORCS6, BRD8, BRMS1, BRWD1, BTBD10, C11orf1, C11orf68, C15orf40, C16orf87, C16orf91, C18orf21,
C18orf54, C19orf25, C19orf53, C1orf115, C21orf91, C2H11orf24, C2H11orf98, C3H16orf54, C4BPB, C4H8orf76, C4orf19, C6H1orf174, C6H1orf50, C6orf136, C7orf50, C9orf40, CACFD1, CAMK4, CARMIL2, CARS1, CASP1, CASP6, CAV2, CBLB, CBLL1,
CBX1, CC2D1A, CCDC51, CCDC62, CCDC88B, CCDC9B, CCL3L1, CCNYL1, CCS, CCZ1, CD1.1, CDC23, CDC42EP1, CDCA3, CDCA4, CDH3, CDK17, CDK5, CDKN2D, CDR2L, CEBPZOS, CEMIP2, CENPH, CENPS, CEP120,
CEP170, CEP44, CEP83, CEPT1, CERS4, CETN3, CFAP298, CFAP36, CFAP52, CHAF1A, CHCHD1, CHERP, CHKA, CHRM4, CIAO3, CIBAR1, CIPC, CKAP4, CKAP5, CKS2, CLASP1, CLEC17A, CLK4, CLP1, CLPP,
COG3, COL15A1, COMMD10, COX16, COX6A2, CPQ, CPSF7, CREB3L1, CRELD1, CRTAM, CRY2, CS, CSE1L, CSNK1G3, CTDSPL2, CTR9, CUL9, CWC27, CXCL14, CXXC5, CYB561A3, CYB561D2, DACT3, DAPK2, DAXX,
DCAF15, DCAF4, DCBLD1, DCP2, DCPH1, DDX27, DDX39A, DDX46, DDX49, DDX59, DEAF1, DEDD2, DEPTOR, DERA, DHPS, DHX38, DKK3, DMAC2L, DNAAF10, DNAJC11, DNAJC19, DNAJC24, DNMT1, DNMT3A, DNPH1,
DOHH, DOK2, DOT1L, DPY19L1, DRAM1, DTD2, DTX2, DUS4L, DVL2, DYNC2I2, EAF1, EBI3, ECM2, ECSIT, EDEM1, EDN3, EFCAB11, EFEMP2, EFNA2, EGR1, EIF2AK4, EIPR1, ELAC2, ELK3, ELK4,
ELOC, ELOVL6, ELP4, EMB, ENO3, EPOR, EPS15L1, ERF, ESRRA, EXOSC5, EXT2, EZH2, F1S985_PIG, F1SSK4_PIG, FAAP100, FADS1, FADS2, FADS3, FAF2, FAIM, FAM110A, FAM111A, FAM111B, FAM133B, FAM13B,
FAM174A, FAM177A1, FAM193B, FAM219B, FAM234A, FAN1, FARS2, FARSA, FASN, FASTK, FASTKD5, FBLIM1, FBRS, FBXL12, FBXL17, FBXO10, FBXO31, FBXO38, FCER1A, FCHO1, FER, FGF18, FHOD1, FIBP, FIG4,
FKBP7, FKBP9, FLAD1, FLI1, FMO4, FN3KRP, FNIP1, FOCAD, FOSL2, FOXK1, FOXP1, FOXRED1, FPGT, FRA10AC1, FTSJ3, FZR1, G0S2, GADD45GIP1, GALC, GALE, GAS2L1, GAS6, GASK1B, GATAD2A, GATD1,
GCHFR, GCNT3, GCSAM, GDE1, GEMIN6, GET3, GFI1, GGCT, GGT1, GIN1, GINS2, GINS3, GINS4, GIPC1, GMIP, GNA11, GNA15, GNPNAT1, GPALPP1, GPATCH3, GPN3, GPR137, GPRC5B, GRPEL1, GRPEL2,
GRWD1, GSTM3, GTF2H1, GTPBP8, HACL2, HARS1, HARS2, HAUS1, HAUS2, HAUS8, HDAC3, HDGFL2, HEATR6, HERC3, HERPUD2, HES1, HES4, HIC1, HIKESHI, HMGCR, HMMR, HOMER1, HOMER3, HOMEZ, HPCA,
HPS5-2, HRH2, HSD17B11, HSD3B7, HSH2D, HSPBP1, HTD2, HYAL2, I3LAQ5_PIG, IBA57, IER3, IFT20, IFT25, IFT54, IFT80, IGDCC4, IL11RA, IL2RB, IL6R, IMMP1L, INMT, INO80B, INO80C, INPP1, INSR,
IQGAP2, IRF7, ISG20, ISOC1, ITPR1, JMJD4, K7GMK8_PIG, KAT5, KBTBD2, KBTBD4, KCNE3, KDM3B, KDM4B, KDSR, KGD4, KHDRBS1, KIAA1217, KLC4, KLHL12, KLHL6, KLHL7, KPNA1, KRR1, LARS1, LENG1,
LGALS3, LHFPL2, LMCD1, LMO2, LOC100153925, LOC100156657, LOC100514068, LOC100514323, LOC100516084, LOC100523213, LOC100523964, LOC100526209, LOC100620532, LOC100626988, LOC100627222, LOC100627283, LOC100738822, LOC102162880, LOC106510284, LOC106510645, LOC110255209, LOC110259374, LPCAT4, LRRC10B, LRRC42,
LRRC59, LRRN1, LSS, LTB4R2, LTBP3, LTO1, LYL1, LYPLAL1, LYRM1, LYSET, LYSMD2, LYSMD3, MAGEF1, MAMDC2, MAML1, MAN2A1, MAP1LC3A, MAP1S, MAP2K7, MAP3K5, MAP4K2, MAPK9, MAPRE3, MARCHF8, MARK2,
MARS1, MAST3, MATK, MB21D2, MBOAT1, MCCC1, MCOLN1, MED16, MED18, MED19, MED21, MED30, MED31, MEF2C, MEN1, METRNL, METTL13, METTL18, METTL22, METTL23, METTL8, MEX3D, MFSD12, MIB1, MIGA2,
MISP3, MIX23, MKI67, MLLT1, MMP1, MMP11, MMP19, MOCS2, MOCS3, MOGS, MPG, MPHOSPH10, MPND, MPV17L2, MRI1, MRNIP, MRPL15, MRPL16, MRPL32, MRPL36, MRPL4, MRPL44, MRPL9, MRPS14, MRPS28,
MRPS9, MS4A2, MSANTD4, MSRB2, MTRF1, MTRF1L, MTX2, MUL1, MUTYH, MVB12B, MXD3, MXRA8, MYL11, MYO1C, MYO1F, NAA20, NAA40, NAB1, NAF1, NARF, NAT10, NAT9, NAXD, NBAS, NDUFA11,
NDUFAF4, NET1, NF2, NFATC1, NFATC3, NFIA, NFKBIB, NFKBID, NKIRAS1, NLE1, NMI, NOC2L, NOL9, NOP14, NOSIP, NR2F6, NRXN1, NSUN6, NT5C3A, NTHL1, NTMT1, NUCB2, NUDCD2, NUDT15, NUDT16L1,
NUDT18, NUDT19, NUDT2, NUDT22, NUMB, NUP160, NUP43, NVL, OAZ3, OCEL1, ORC2, OSBP, OSBPL11, OSBPL5, OSBPL8, P2RX4, PALM, PAMR1, PARP9, PATL1, PCNX3, PDE3B, PDE8B, PDHX, PDK2,
PDLIM1, PDLIM4, PDZK1IP1, PELP1, PEX16, PEX3, PEX7, PFDN4, PGGT1B, PHACTR4, PHF21A, PHLDB3, PI4K2B, PIGQ, PIGX, PIK3CA, PIK3CB, PIK3R2, PIK3R6, PIM3, PINK1, PLAC9, PLAT, PLCB3, PLEKHJ1,
PLSCR3, PMAIP1, PMF1, PMM2, PMVK, PNPLA6, PNPO, PNPT1, PODN, POGLUT2, POLA2, POLK, POLR1C, POLR2I, POLR2K, POLR3H, POMGNT1, POP5, PPAN, PPCDC, PPFIA1, PPFIBP2, PPIP5K2, PPM1D, PPP1R13B,
PPP1R1B, PPP2R5E, PPP4R1, PRADC1, PRDX6, PRKRIP1, PRMT3, PROSER1, PRPF18, PRR14, PRR16, PRR5, PRR5L, PRRC1, PRXL2B, PSMD5, PSMG2, PSMG3, PTGR2, PTPMT1, PTPRM, PURA, PWP2, PYCARD, PYGM,
QSER1, QTGAL, RAB11FIP3, RAB33B, RAB7B, RABEP2, RABEPK, RABGAP1, RAD50, RAMAC, RAPGEF6, RASA1, RASAL3, RBIS, RBM25, RCAN3, RCC1, RCE1, RCN1, RCN3, REEP4, RERG, REXO4, RFESD, RFTN2,
RGS14, RGS3, RIC8A, RILP, RIN2, RIOK1, RIOK2, RMND1, RMND5B, RNASEH2A, RNF14, RNF19B, RNF216, RNF25, RNF6, RNFT1, RNMT, ROGDI, RPL7L1, RPS6KA4, RPS6KB2, RRM1, RRP12, RRP36, RSBN1,
RSL24D1, RTN4, RUFY1, RUNDC1, S100A1, S100A14, S1PR4, SAC3D1, SAFB2, SAMD4A, SAT2, SBF2, SBK1, SCAMP4, SCAP, SCARF1, SCG3, SCG5, SCYL1, SDHAF2, SEC24A, SEMA3F, SENP7, SEPTIN10, SEPTIN8,
SETD4, SFXN1, SH2B2, SH3BGR, SHB, SHFL, SHLD2, SIGMAR1, SIK2, SIL1, SIN3B, SIRT3, SIRT6, SKIC3, SLAMF1, SLC15A4, SLC23A2, SLC25A22, SLC25A46, SLC27A4, SLC35A4, SLC35E1, SLC37A2, SLC39A13, SLC39A6,
SLC4A2, SLC9D1, SLX9, SMARCD3, SMG8, SMG9, SMIM26, SMKR1, SMOC2, SNAPC2, SNRPD1, SNX15, SNX21, SOCS1, SPINDOC, SPOUT1, SPPL2B, SPR, SPRYD3, SPTBN1, SPTY2D1, SRP19, SSBP2, ST8SIA4, STARD10,
STARD6, STK38L, STN1, STOML1, STX10, SWSAP1, SYDE1, SYS1, SYTL3, SYVN1, TACC2, TARS2, TBC1D10B, TBC1D10C, TBC1D12, TBC1D24, TBC1D7, TBKBP1, TBX2, TCF3, TCF7L1, TCIRG1, TCOF1, TCP11L1, TDRD10,
TECPR1, TEN1, TENT4A, TEPSIN, TFDP1, TGIF1, THAP1, THOC3, THOP1, THUMPD1, TICAM2, TIE1, TIMM44, TIRAP, TKFC, TLR1, TMCO4, TMCO6, TMEM100, TMEM125, TMEM134, TMEM14A, TMEM161B, TMEM186, TMEM223,
TMEM38B, TMF1, TMX2, TNFAIP1, TNIK, TNIP2, TNNC2, TNP2, TOE1, TOGARAM1, TOMM40L, TOMM70, TOPBP1, TOR1A, TPGS2, TPRKB, TRAF6, TRBV19, TREX1, TRIM3, TRIM37, TRIP6, TRMT1, TRMT10C, TRMT1L,
TRMT5, TRMT61B, TRPV2, TSC22D4, TSEN34, TSLIG1, TSLIG3B, TSLIG3C, TSPAN17, TST, TSTD1, TTC17, TTC19, TTC38, TULP3, TUT1, TWNK, TXNDC9, TYW3, UBE2F, UBR5, UBXN6, UHRF1, ULK3, URI1,
USP16, USP20, USP33, USP46, UTP15, VASN, VPS26B, VPS37B, VPS37C, VPS45, VPS51, WDFY1, WDR18, WDR36, WDR41, WDR5, WDR74, WDR89, WIPI1, WIZ, XAB2, XPA, XTBD1, XYLT2, YAE1,
YARS1, YEATS4, YIF1A, YJU2, YJU2B, YTHDC2, ZBED5, ZBTB12, ZBTB32, ZC3H8, ZCCHC9, ZCRB1, ZDHHC5, ZDHHC8, ZFAND2A, ZFP28, ZFP62, ZFPL1, ZFTRAF1, ZFYVE19, ZHX2, ZKSCAN5, ZNF12, ZNF181, ZNF189,
ZNF200, ZNF260, ZNF263, ZNF280D, ZNF32, ZNF322, ZNF333, ZNF408, ZNF454, ZNF503, ZNF526, ZNF558, ZNF567, ZNF598, ZNF628, ZNF638, ZNF667, ZNF672, ZNF691, ZNF710, ZNF768, ZNF783, ZNHIT2, ZNHIT3, ZNRD2,
ZPR1

Genes annotated directly: confidence 0, Aarhus; Array | confidence 1, FAANG (184):
TOR2A, SLC25A27, ASPN, LOC100620521, SLC25A32, ITIH4, CEP76, PITPNM3, TBC1D31, CACNA2D2, CDADC1, TMEM158, GRK4, SWT1, MLST8, NUFIP1, FASTKD3, TNFRSF4, MYL1, SLC18B1, METTL2A, SSX2IP, FOS, WIPF3, JPH4,
SLC19A2, MLH3, ABHD5, LOXL4, ETFRF1, FAM149A, TSEN2, ZNF34, TATDN3, RGP1, SCNN1D, SLC16A5, TANC1, CYB561, ZNF629, SPATA6, FAM114A1, DTWD1, NSUN3, C5orf34, SH2D6, ERMARD, NHSL3, BRMS1L, SLAIN1,
PRF1, HACD4, ARID3B, CLIP3, GPAM, ARMC7, DCLRE1C, ADAM28, ASPA, TGFB3, AP4B1, ANXA8, SHARPIN, STAB2, MINDY3, STEAP4, CLCF1, POMT1, L3MBTL2, ELOVL1, KCTD6, TLR6, SLC27A3, VRK3, SMURF1,
E2F3, AARS2, LNPK, HSD17B1, PPM1J, FZD6, PTRH1, TEX9, CLCN6, HAVCR2, PLEKHA5, SLC16A9, NUAK2, TAMALIN, SLC35D2, PLK3, LOC100523624, CA9, SKA1, OMA1, MLLT3, PIBF1, KY, ZC3H6, NOCT,
FXN, LIMK2, CDS1, CADPS2, TBC1D19, GTF3A, RRP8, DENND2B, ZNF606, MON1A, CADM3, PCK2, TATDN1, ANKRD42, SCO2, PI16, TAF1B, PHF23, BCKDHB, MTARC1, JCAD, LIN7A, DIS3, CUTC, GUF1,
NADSYN1, GLT8D2, TIFA, RBM45, CLYBL, C1QTNF7, ARL6, DUSP15, ADPRM, C17orf80, SNAPC1, GATA6, ENTREP3, GARIN5A, LRIF1, SLC25A13, TMEM65, CXCR6, CCNE1, C1orf53, MICU3, MVK, ITGB3, YDJC, BTC,
KIAA1328, ECHDC2, CCNJ, CSPP1, TFEB, ZNF175, RANBP17, KIAA0586, STX6, DCLRE1B, ATG14, ZNF346, SLC29A3, STON2, NDUFAF7, CASP8, EEF1E1, RAD51B, KCTD9, CIB2, IL12RB1, SGK3, GPATCH1, GZMA-2, CROT,
PALB2, AGAP1, JAM2, NUDT17, CITED4, TP53I13, SLC5A6, TRIM62, PTH1R

Genes annotated directly: confidence 1, Aarhus; Array | confidence 2, FAANG (132):
- A0A287BQ31_PIG
- ACADS (acyl-CoA dehydrogenase short chain)
- ACP1 (acid phosphatase 1)
- AHCY (adenosylhomocysteinase)
- AKT3 (AKT serine/threonine kinase 3)
- ALDH3A2 (aldehyde dehydrogenase 3 family member A2)
- AMD1 (adenosylmethionine decarboxylase 1)
- AP3S2 (adaptor related protein complex 3 subunit sigma 2)
- APOD (apolipoprotein D)
- ARHGAP15 (Rho GTPase activating protein 15)
- ARHGEF1 (Rho guanine nucleotide exchange factor 1)
- ARL6IP5 (ADP ribosylation factor like GTPase 6 interacting protein 5)
- ATP6V0D1 (ATPase H+ transporting V0 subunit d1)
- ATRAID (all-trans retinoic acid induced differentiation factor)
- BCL3 (BCL3 transcription coactivator)
- BNIP3 (BCL2 interacting protein 3)
- BRIX1 (biogenesis of ribosomes BRX1)
- C1orf21
- CASC3 (CASC3 exon junction complex subunit)
- CD58 (CD58 molecule)
- CD8A (CD8 subunit alpha)
- CDC5L (cell division cycle 5 like)
- CHURC1 (churchill domain containing 1)
- CMAS (cytidine monophosphate N-acetylneuraminic acid synthetase)
- COMMD1 (copper metabolism domain containing 1)
- COMMD4 (COMM domain containing 4)
- COPS2 (COP9 signalosome subunit 2)
- COPS5 (COP9 signalosome subunit 5)
- CP (ceruloplasmin)
- CPNE1 (copine 1)
- CRYL1 (crystallin lambda 1)
- DECR1 (2,4-dienoyl-CoA reductase 1)
- DENND10 (DENN domain containing 10)
- DESI1 (desumoylating isopeptidase 1)
- DTD1 (D-aminoacyl-tRNA deacylase 1)
- DTNBP1 (dystrobrevin binding protein 1)
- DYNLT1 (dynein light chain Tctex-type 1)
- E2F4 (E2F transcription factor 4)
- EAPP (E2F associated phosphoprotein)
- ECD (ecdysoneless cell cycle regulator)
- EIF2B1 (eukaryotic translation initiation factor 2B subunit alpha)
- EIF5B (eukaryotic translation initiation factor 5B)
- EMC3 (ER membrane protein complex subunit 3)
- EPHX1 (epoxide hydrolase 1)
- ERLEC1 (endoplasmic reticulum lectin 1)
- EXT1 (exostosin glycosyltransferase 1)
- FAM204A (family with sequence similarity 204 member A)
- FARSB (phenylalanyl-tRNA synthetase subunit beta)
- FCN1 (ficolin (collagen/fibrinogen domain containing) 1)
- GMNN (geminin DNA replication inhibitor)
- GPANK1 (G-patch domain and ankyrin repeats 1)
- GPBP1L1 (GC-rich promoter binding protein 1 like 1)
- GTF3C5 (general transcription factor IIIC subunit 5)
- HADHB (hydroxyacyl-CoA dehydrogenase trifunctional multienzyme complex subunit beta)
- HCST (hematopoietic cell signal transducer)
- HIBADH (3-hydroxyisobutyrate dehydrogenase)
- HOPX (HOP homeobox)
- IGSF6 (immunoglobulin superfamily member 6)
- IRAK2 (interleukin 1 receptor associated kinase 2)
- ITGB1BP1 (integrin subunit beta 1 binding protein 1)
- KAT8 (lysine acetyltransferase 8)
- LDB1 (LIM domain binding 1)
- LOC100513346
- LOC100737265 (small ubiquitin-related modifier 1-like)
- LYPLA1 (lysophospholipase 1)
- MAK16 (MAK16 homolog)
- ME3 (malic enzyme 3)
- MESD (mesoderm development LRP chaperone)
- METTL9 (methyltransferase 9, His-X-His N1(pi)-histidine)
- MIMS2 (mitochondrial inner membrane scaffold 2)
- MPC2 (mitochondrial pyruvate carrier 2)
- MRPL1 (mitochondrial ribosomal protein L1)
- MRPL13 (mitochondrial ribosomal protein L13)
- MRPL3 (mitochondrial ribosomal protein L3)
- MRPL38 (mitochondrial ribosomal protein L38)
- NAAA (N-acylethanolamine acid amidase)
- NCF1 (neutrophil cytosolic factor 1)
- NR1D2 (nuclear receptor subfamily 1 group D member 2)
- PCYOX1 (prenylcysteine oxidase 1)
- PDE6D (phosphodiesterase 6D)
- PIGP (phosphatidylinositol glycan anchor biosynthesis class P)
- PITPNB (phosphatidylinositol transfer protein beta)
- PLBD2 (phospholipase B domain containing 2)
- PLEKHA2 (pleckstrin homology domain containing A2)
- PLEKHM2 (pleckstrin homology and RUN domain containing M2)
- PLEKHO1 (pleckstrin homology domain containing O1)
- PPARD (peroxisome proliferator activated receptor delta)
- PPIH (peptidylprolyl isomerase H)
- PPP6C (protein phosphatase 6 catalytic subunit)
- PRKAG1 (protein kinase AMP-activated non-catalytic subunit gamma 1)
- PXDC1 (PX domain containing 1)
- RAB6A (RAB6A, member RAS oncogene family)
- RALGDS (ral guanine nucleotide dissociation stimulator)
- RANBP9 (RAN binding protein 9)
- RBKS (ribokinase)
- RBPMS (RNA binding protein, mRNA processing factor)
- RER1 (retention in endoplasmic reticulum sorting receptor 1)

Term: spleen
A highly vascular ductless organ that is located in the left abdominal region near the stomach or intestine of most vertebrates and is concerned with final destruction of red blood cells, filtration and storage of blood, and production of lymphocytes.
Identifier: BTO:0001281
Parent terms: is a lymphoid tissue; is a viscus; part of immune system
